Organism: Mus musculus
Source: miEAA, miRPathDB GO Biological process mature

microRNAs (5):
mmu-miR-151-3p, mmu-miR-1a-3p, mmu-miR-206-3p, mmu-miR-378b, mmu-miR-463-3p

microRNA set: cellular response to peptide hormone stimulus
